Organism: Homo sapiens
Source: miEAA, GO Annotations indirect mature

microRNAs (17):
- hsa-miR-10a-5p
- hsa-miR-335-5p
- hsa-miR-34a-5p
- hsa-miR-20a-5p
- hsa-miR-744-5p
- hsa-miR-92a-3p
- hsa-miR-4793-5p
- hsa-miR-5196-3p
- hsa-miR-378a-5p
- hsa-miR-16-5p
- hsa-miR-155-5p
- hsa-miR-93-5p
- hsa-miR-3157-5p
- hsa-miR-3922-5p
- hsa-miR-4691-3p
- hsa-miR-484
- hsa-miR-1-3p

microRNA set: glycogen phosphorylase activity (GO:0008184)
